Organism: Macaca mulatta
Source: Gene Ontology annotations
Aspect: biological process
Evidence codes: IEA electronic annotation

Genes annotated directly (1):
- IGF2BP1 (insulin like growth factor 2 mRNA binding protein 1): involved in, IEA

GO term: regulation of mRNA stability involved in response to stress
Any process that modulates the propensity of mRNA molecules to degradation that is part of a change in state or activity of a cell as a result of an exogenous disturbance.
Identifier: GO:0010610
Parent terms: is a regulation of mRNA stability; part of cellular response to stress
